Organism: Homo sapiens
Source: Harmonizome dataset GeneRIF Biological Term Annotations
Set type: biological term
Association: gene-biological term associations from literature-supported statements describing functions of genes
Measurement: association by literature curation

Genes (24):
- ALCAM (activated leukocyte cell adhesion molecule)
- BAX (BCL2 associated X, apoptosis regulator)
- BRCA1 (BRCA1 DNA repair associated)
- BRCA2 (BRCA2 DNA repair associated)
- CCND1 (cyclin D1)
- CD24 (CD24 molecule)
- CD44 (CD44 molecule (IN blood group))
- CDH3 (cadherin 3)
- CRISP3 (cysteine rich secretory protein 3)
- CTTN (cortactin)
- EDNRA (endothelin receptor type A)
- EDNRB (endothelin receptor type B)
- EPCAM (epithelial cell adhesion molecule)
- ERBB2 (erb-b2 receptor tyrosine kinase 2)
- FSCN1 (fascin actin-bundling protein 1)
- HMGA1 (high mobility group AT-hook 1)
- HMGA2 (high mobility group AT-hook 2)
- KRT7 (keratin 7)
- MUC5AC (mucin 5AC, oligomeric mucus/gel-forming)
- PROM1 (prominin 1)
- PTGS2 (prostaglandin-endoperoxide synthase 2)
- S100A4 (S100 calcium binding protein A4)
- SLC2A1 (solute carrier family 2 member 1)
- SOX2 (SRY-box transcription factor 2)

Gene list: ampulla
The constant contraction of ampulla (to extend and retract the tube feet) helps to move a starfish. The ampullae are teeth like structures surrounding the radial canal. (BRENDA Tissue and Enzyme Source Ontology, BTO_0002124)
